Organism: Macaca mulatta
Source: Gene Ontology annotations
Aspect: biological process
Evidence codes: IEA electronic annotation

Genes annotated directly: involved in, IEA (9):
- ADCY1 (adenylate cyclase 1)
- ADCY2 (adenylate cyclase 2)
- ADCY3 (adenylate cyclase 3)
- ADCY4 (adenylate cyclase 4)
- ADCY5 (adenylate cyclase 5)
- ADCY6 (adenylate cyclase 6)
- ADCY7 (adenylate cyclase 7)
- ADCY8 (adenylate cyclase 8)
- ADCY9 (adenylate cyclase 9)

GO term: vascular endothelial cell response to laminar fluid shear stress
Any response to laminar fluid shear stress in a vascular endothelial cell.
Identifier: GO:0097700
Synonyms: blood vessel endothelial cell response to laminar fluid shear stress
Parent terms: is a cellular response to laminar fluid shear stress; is a vascular endothelial cell response to fluid shear stress
